Organism: Homo sapiens
Source: miEAA, GO Annotations indirect mature

microRNAs (14):
hsa-let-7a-2-3p, hsa-let-7g-3p, hsa-miR-106b-5p, hsa-miR-1208, hsa-miR-125a-3p, hsa-miR-128-3p, hsa-miR-34c-3p, hsa-miR-3924, hsa-miR-431-5p, hsa-miR-500a-3p, hsa-miR-5580-3p, hsa-miR-584-5p, hsa-miR-6760-3p, hsa-miR-93-3p

microRNA set: cellular response to glycine (GO:1905430)
